ATP13A4-AS1
Homo sapiens, Enrichr library lncHUB lncRNA Co-Expression

Set type: genes whose expression correlates most with the named gene across public RNA-seq samples
Resource: https://amp.pharm.mssm.edu/lnchub/

Genes (100):
ABCA3 ADGRF5 AGER AGTR2 AKAP13 ALOX5AP ANOS1 ARHGAP31 ARHGAP44 ATP11A ATP13A4 BTBD9 C16orf89 C1orf116 CACNA2D2 CASS4 CAVIN2 CCL13 CCL18 CDKL2 CFAP221 CH25H CLIC2 COL4A3 COL6A6
CTSH CXCL2 CYP4B1 DLC1 DOCK9 DRAM1 EMP2 EPAS1 ESYT3 FAM184A FCN3 GGTLC1 HOPX ICAM1 ICAM4 IFT57 INMT LAMP3 LIMCH1 LMO3 LMO7 LPCAT1 LRRC36 LRRK2 LTA4H
MALL MARCO MBIP MCEMP1 MRC1 MSR1 NAPSA NCF2 NDNF NEDD9 NKX2-1 NPC2 OLR1 OSCAR PEBP4 PRX RASGRF1 RETN RGCC RHOBTB2 RNF145 ROS1 RPS6KA2 RTKN2 SCGB3A2
SDR16C5 SFTA2 SFTA3 SFTPA1 SFTPA2 SFTPB SFTPC SFTPD SGMS2 SHE SHROOM4 SLC11A1 SLC22A31 SLC34A2 SLC39A8 SNX25 SNX30 SPRING1 STX11 STX12 SUSD2 SYT15 TBX4 TMEM125 VEPH1
